# Mucinous neoplasm

Organism: Homo sapiens
Source: Enrichr library DisGeNET
Set type: genes associated with a disease
Resource: https://www.disgenet.org

Genes (26):
- HIF1A (hypoxia inducible factor 1 subunit alpha)
- BMI1 (BMI1 proto-oncogene, polycomb ring finger)
- PTEN (phosphatase and tensin homolog)
- PIK3CA (phosphatidylinositol-4,5-bisphosphate 3-kinase catalytic subunit alpha)
- KRAS (KRas proto-oncogene, GTPase)
- SMARCA4 (SWI/SNF related BAF chromatin remodeling complex subunit ATPase 4)
- BRAF (B-Raf proto-oncogene, serine/threonine kinase)
- MUC4 (mucin 4, cell surface associated)
- APC (APC regulator of Wnt signaling pathway)
- EGFR (epidermal growth factor receptor)
- PIM1 (Pim-1 proto-oncogene, serine/threonine kinase)
- CDX2 (caudal type homeobox 2)
- GNAS (GNAS complex locus)
- LBX1 (ladybird homeobox 1)
- MUC1 (mucin 1, cell surface associated)
- ZHX2 (zinc fingers and homeoboxes 2)
- LONP1 (lon peptidase 1, mitochondrial)
- MUC5AC (mucin 5AC, oligomeric mucus/gel-forming)
- DCC (DCC netrin 1 receptor)
- VEGFA (vascular endothelial growth factor A)
- RNF43 (ring finger protein 43)
- RAF1 (Raf-1 proto-oncogene, serine/threonine kinase)
- CDKN2A (cyclin dependent kinase inhibitor 2A)
- SPINK1 (serine peptidase inhibitor Kazal type 1)
- MIR196A1 (microRNA 196a-1)
- MUC2 (mucin 2, oligomeric mucus/gel-forming)
